Fbxo45
Mus musculus, miEAA, miRTarBase mature

microRNAs (14):
mmu-miR-1199-5p, mmu-miR-1b-5p, mmu-miR-297b-3p, mmu-miR-34b-3p, mmu-miR-466a-3p, mmu-miR-466b-3p, mmu-miR-466c-3p, mmu-miR-466d-3p, mmu-miR-466e-3p, mmu-miR-466m-3p, mmu-miR-466o-3p, mmu-miR-466p-3p, mmu-miR-467g, mmu-miR-669m-3p
